Organism: Homo sapiens
Source: GenCC gene-disease validity submissions

Genes (1):
- MFN2 (mitofusin 2): supportive (autosomal dominant, Orphanet) PMID:26085578

Disease: multiple symmetric lipomatosis
Identifier: MONDO:0007908
